# MP:0008189 increased transitional stage B cell number

Organism: Mus musculus
Source: Enrichr library MGI Mammalian Phenotype 2017
Set type: genes associated with a phenotype

Genes (13):
Ptprc, Prkcd, Cd79a, Dlk1, Tnfrsf13b, Cd36, Vav1, Bmf, Nfkb2, Ms4a1, Fli1, Irf8, Fas
